SLC12A4
Homo sapiens, miEAA, NPInter mature

microRNAs (18):
- hsa-miR-361-3p
- hsa-miR-3134
- hsa-miR-1972
- hsa-miR-338-3p
- hsa-miR-324-3p
- hsa-miR-4306
- hsa-miR-1913
- hsa-miR-620
- hsa-miR-149-3p
- hsa-miR-25-3p
- hsa-miR-143-3p
- hsa-miR-377-3p
- hsa-miR-7-2-3p
- hsa-miR-185-3p
- hsa-miR-2355-5p
- hsa-miR-4313
- hsa-miR-1270
- hsa-miR-602
